STYX (Homo sapiens): relations recorded in curated interaction databases

STYX interacts with AATK (IntAct/BioGRID) [PMID 28065597]; ACTBL2 (IntAct/BioGRID) [PMID 28007894]; AIMP1 (IntAct/BioGRID) [PMID 28007894]; ARB2A (IntAct/BioGRID) [PMID 27880917, 28007894]; BANF1 (IntAct/BioGRID) [PMID 28007894]; BLVRB (IntAct/BioGRID) [PMID 28007894]; C17orf75 (BioGRID) [PMID 27432908]; C2orf49 (IntAct/BioGRID) [PMID 28007894]; CAP1 (IntAct/BioGRID) [PMID 27432908, 28007894]; CAP2 (BioGRID) [PMID 27432908]; CAPZA1 (BioGRID) [PMID 27432908]; CAPZA2 (BioGRID) [PMID 27432908]; CAPZB (BioGRID) [PMID 27432908]; CARHSP1 (HPRD) [PMID 11842224]; CFL1 (BioGRID) [PMID 27432908]; COA6 (IntAct/BioGRID) [PMID 28007894]; CPOX (IntAct/BioGRID) [PMID 28007894]; CUL1 (BioGRID) [PMID 27432908]; DUSP28 (BioGRID) [PMID 28675297]; EGFR (IntAct/BioGRID) [PMID 28065597]; ELP2 (BioGRID) [PMID 27432908]; EPHA2 (IntAct/BioGRID) [PMID 28065597]; EPHA3 (IntAct/BioGRID) [PMID 28065597]; EPHA7 (IntAct/BioGRID) [PMID 28065597]; EPHB6 (IntAct/BioGRID) [PMID 28065597].
STYX interacts with ERBB2 (IntAct/BioGRID) [PMID 28065597]; ERBB3 (IntAct/BioGRID) [PMID 28065597]; ERBB4 (IntAct/BioGRID) [PMID 28065597]; ETFA (BioGRID) [PMID 28675297]; FAM91A1 (BioGRID) [PMID 27432908]; FBXL12 (IntAct/BioGRID) [PMID 24035498, 27432908, 27880917, 28675297]; FBXL14 (IntAct/BioGRID) [PMID 27880917]; FBXO31 (IntAct/BioGRID) [PMID 28007894]; FBXO33 (IntAct/BioGRID) [PMID 27880917]; FBXO38 (IntAct/BioGRID) [PMID 27880917, 28007894, 30804394]; FBXO7 (BioGRID) [PMID 27503909]; FBXW7 (IntAct/BioGRID) [PMID 27880917, 28007894, 30981757, 32239181]; FHL3 (BioGRID) [PMID 27432908]; GARIN1B (BioGRID) [PMID 33961781]; GTF2I (IntAct/BioGRID) [PMID 28007894]; HDLBP (IntAct/BioGRID) [PMID 27880917]; HRNR (IntAct/BioGRID) [PMID 28007894]; HSPA6 (IntAct/BioGRID) [PMID 27880917]; IGF1R (IntAct/BioGRID) [PMID 28065597]; INSR (IntAct/BioGRID) [PMID 28065597]; INSRR (IntAct/BioGRID) [PMID 28065597]; KDR (IntAct/BioGRID) [PMID 28065597]; KIT (IntAct/BioGRID) [PMID 28065597]; KPNA1 (IntAct/BioGRID) [PMID 27432908, 27880917]; KRT80 (IntAct/BioGRID) [PMID 28007894].
STYX interacts with LAMTOR2 (BioGRID) [PMID 33961781]; LMTK2 (IntAct/BioGRID) [PMID 28065597]; LRPPRC (BioGRID) [PMID 28675297]; MAPK1 (BioGRID) [PMID 28007894]; MCM2 (BioGRID) [PMID 28675297]; MITD1 (IntAct/BioGRID) [PMID 28007894]; MUSK (IntAct/BioGRID) [PMID 28065597]; MYH8 (BioGRID) [PMID 33961781]; PAK4 (IntAct/BioGRID) [PMID 27880917]; PEBP1 (IntAct/BioGRID) [PMID 28007894]; POLR2J (BioGRID) [PMID 33961781]; PSPC1 (IntAct/BioGRID) [PMID 28007894]; PTK7 (IntAct/BioGRID) [PMID 28065597]; RAN (BioGRID) [PMID 28675297]; RNGTT (BioGRID) [PMID 28675297]; ROR1 (IntAct/BioGRID) [PMID 28065597]; ROR2 (IntAct/BioGRID) [PMID 28065597]; RPA2 (IntAct/BioGRID) [PMID 28007894]; RRBP1 (IntAct/BioGRID) [PMID 28007894]; SF3B4 (IntAct/BioGRID) [PMID 27880917]; SKP1 (IntAct/BioGRID) [PMID 27432908, 27880917]; SRRM2 (BioGRID) [PMID 28675297]; SRSF3 (BioGRID) [PMID 28675297]; TEK (IntAct/BioGRID) [PMID 28065597]; TLR9 (BioGRID) [PMID 27432908].
STYX interacts with TPR (IntAct/BioGRID) [PMID 28007894]; TRMU (BioGRID) [PMID 33961781]; TUBA3C (BioGRID) [PMID 33961781]; TWF1 (BioGRID) [PMID 27432908]; TWF2 (BioGRID) [PMID 27432908]; UNG (IntAct/BioGRID) [PMID 28007894]; USP7 (IntAct/BioGRID) [PMID 27880917]; WDR11 (BioGRID) [PMID 27432908].